# KON

Organism: Homo sapiens
Source: Harmonizome dataset COSMIC Cell Line Gene Mutation Profiles
Set type: cell line
Association: gene-cell line associations by mutation of gene in cell line
Measurement: gene mutation by data aggregation

cell line derived from -666 (Catalogue of Somatic Mutations In Cancer)

Genes (587):
ADGRV1, DPF3, COG1, UNC79, LRRC49, MUC16, GLP1R, SERPING1, RETSAT, SRSF11, POU4F1, FBXL19, HLA-C, UBL7, RND1, HSD3B2, SDC4, RPP40, SRSF7, PEG3, ARFGEF2, FEZF1, AKNAD1, PROKR1, OR52K1,
PRKDC, MAP10, ARHGAP5, NRN1L, CHRNB1, CAMTA1, TOP1MT, EHMT1, LRRC37A2, RNF10, MYB, IRX4, NDN, SYNE1, AKAP11, COL7A1, KLHL4, ARVCF, HCLS1, PDGFRB, GRIN2A, TTC32, KANSL1, LINGO1, PTPRZ1,
CNTNAP5, RP1, CNTN4, FCGRT, FCHSD2, NEXMIF, EPHA2, CDHR5, DPP6, CDH8, EMCN, CNTNAP2, KIF21B, SPATA31A1, ENPEP, CLDN14, ST6GALNAC1, GFI1B, PRUNE2, PRRX1, ANKRD13D, BRINP3, SLC40A1, TRPC6, A2ML1,
COL4A6, CD1A, PKDREJ, IL17RC, MAP4K3, DUSP11, DBNDD1, CENPF, SYMPK, SYCP3, ADAM2, DYNC1I1, TNR, GNAQ, SERPINA10, PIK3C2G, METTL2B, DIP2A, MEOX2, CACNA1H, EYS, TREH, SPATA22, OR2W3, MYBBP1A,
TMC1, GLCE, ALPG, UPK3B, THRA, PCDH11X, TAS1R3, TG, GABRA2, SLC2A13, SETD1B, MSR1, HNRNPM, ECPAS, IFI16, TAGLN3, NCAM2, CACNA1B, BCKDK, SSTR2, PCLO, SVEP1, CPSF7, FBXO10, DAGLA,
OBSCN, ARHGAP42, PCNX4, ARL14, PSME4, GRK2, BLTP1, PCDHA1, SPAG17, DDR1, SNAP29, DNAJC7, PELP1, LRIT1, SLC13A4, RAB4A, PCNX1, GPX3, PIGB, SERHL2, MUC12, KLC1, HOXA9, UBAC1, MYO7B,
FBN1, KMO, NBEAL1, LAPTM4B, CSMD2, URB2, MSH2, AMPD1, NPC1, PLCG1, JMJD1C, TEKT5, SLC4A5, ANO4, DIP2C, PDCD4, TGIF2LX, PDIA5, HSPA4, CFAP70, SLC25A34, BPTF, PTPRQ, COL12A1, CATSPER1,
NXPE3, KEAP1, OR5D14, RIPK4, FLOT2, OR10G2, LHCGR, CSF1, PADI3, ATG16L2, ATP5MC2, ZRSR2P1, TAF4B, UGT2B11, PIGG, DDX27, PPFIBP1, GBP2, PAX7, ERCC4, ADGRE5, ZBTB37, KIF13B, PCNT, OR5H2,
ADGRB3, PDIA2, ZNF429, MLANA, CDC42EP4, POMGNT1, ZKSCAN8, TP53, CTCFL, ZBTB5, SYNJ2, RORC, SH2D3C, L2HGDH, DNAH2, CTDP1, NXPE2, RLBP1, VCAM1, AHNAK, BMP4, ANKRD7, ANKIB1, CLEC3A, ABCA3,
CEP152, NEK5, DNAH3, ZFYVE26, HM13, GFER, KRT76, TULP2, CFAP43, PARP3, TMC6, KBTBD7, KNTC1, KDM6B, MTAP, TMEM121B, TYMS, APOB, SALL1, PRRC2B, EXT1, HERC5, VIRMA, CDH1, RNF121,
ZNF236, MCU, KRTAP5-1, EEPD1, MUC1, CASQ2, PDPK1, SLC35B2, NLGN4X, PCDHB12, GPAT2, HRC, ANK3, PPP1R9A, CCNL2, CDC7, ADGRB2, GJD4, LIMA1, OSBPL5, NFASC, COL15A1, PTPN14, CRNN, TOGARAM1,
TBC1D7, KNL1, MATN1, SCGN, FAM120C, EIF4G3, CSRNP2, CRYBA2, EML5, NAV3, COL18A1, ABL1, MRTFB, KDM4C, RCCD1, CCDC136, MTUS2, FHOD3, MROH7, KRTAP9-4, PADI4, B3GAT1, CDK3, SLF1, RNF38,
FAM199X, SPG11, NME8, FCGR3B, ZNF341, MAMDC4, ZNF782, BFSP1, GABPB2, SMIM3, PCDHB4, SPAG5, TUBA3C, ELN, ERBB4, MSH4, CCDC117, ZNF140, GSE1, SLC39A10, HACD1, MUC17, GALNT15, ALPK3, PRELID1,
TBC1D8, SETBP1, DNAJC22, ACTL6B, MIOX, RFLNB, PRSS1, ABCA4, SPON2, PACRG, PSTK, XAB2, PLEKHN1, SCN3A, SPEN, DPYSL3, PLEC, FAM167A, ZIM2, BOLL, PLCE1, MAP4K5, BMAL1, FCGR3A, MMP16,
ZNF22, CPNE2, ZSCAN18, GCKR, SPEG, PRF1, JAKMIP2, KCND3, HEATR1, NAT10, CCDC73, OR8K5, RAB23, WDSUB1, SLC26A9, FAT2, SBF2, FANCM, ANKRD53, VIPAS39, TRAM1L1, KIF18B, ZBTB4, DOCK9, NDST2,
ODAD3, RPL3L, WDFY4, CROCC, KCND1, ATAD2B, ZCCHC4, FMO3, CR1L, APOL1, ANKMY1, OSBP2, VTI1B, RTF1, ZNF695, SLC6A15, ZKSCAN2, ZSCAN29, TRMT2A, MYT1, RAB36, ZNF528, MINDY4, MYO18B, SNX11,
MRPS18B, RHOB, LRRC46, SLC6A4, AP1AR, HNF1B, APOA1, INKA2, CENPO, CC2D2A, TTN, KDM6A, ATRX, CYP1A1, RBM19, UST, PCDHB8, ITGA2B, CCDC68, SHANK1, NOTCH1, PRDM2, OR2W1, SLIT1, ANKRD30A,
NRAP, KIF21A, FIS1, CRYBB2, CCDC85C, DNAJA3, FRY, SH3PXD2B, PHF24, EDEM2, P2RX2, POLR1A, S1PR4, MTHFR, SERINC4, ZC3H13, ANKRD30B, COL6A3, TXNL1, PPP2R5C, IGSF9B, TEX9, USH1C, MUC4, PLD2,
ITPR2, TRIM16, ZNF846, SEC14L4, SPON1, ASH1L, OR2L3, GRIK2, EIF4G2, CCDC137, CST1, CEP162, CD248, ZNF385D, HYDIN, HNRNPH1, SDF4, ITGB2, CHD4, TMC5, OR51A2, GOLGA8IP, ZNF689, CAPS2, VEPH1,
PGGHG, ARMCX2, PCCA, C2CD4A, WDR7, NOTCH2NLA, GABARAPL2, ZNF471, TRAPPC9, SUCLG2, ZCCHC14, FAM135B, ZNF407, PEAR1, PRDM9, CLCA2, PIK3C2A, MMP1, PPP1R3C, FRG2C, NR1H2, B4GALT7, MBTPS1, ANKRD11, SHC2,
L3MBTL2, MUC2, KCNB1, TTLL5, TNRC6A, AHNAK2, RYR2, CXCL16, CNOT1, DOCK11, FASTK, TRIM10, NIPBL, NCOR1, CD300E, CTTNBP2, CYSLTR2, SPG7, MYOM1, GGT2P, CCDC8, NOS1, DST, BRWD1, YTHDF1,
CACNA2D4, FOXN3, POPDC3, VPS13C, MYO16, FAT1, ERP29, CCDC160, ERMAP, NME9, ALDH18A1, VWA3B, DMXL2, TENM4, USP34, TRPM7, SDCBP2, NBPF10, ZC3H7A, ATP9B, TSC1, ZNF91, HCN4, SFXN4, NHSL2,
TMT1A, ARHGAP11A, MTMR9, WRN, ZBTB45, FAM13A, AP4E1, NGEF, POLR3E, CHST9, IFNA17, CRY2, DTNA, ORC1, TERF2IP, LRRC40, CCNB3, PON1, DOCK3, ZMIZ2, KCNQ3, CREB3L2, ZNF337, SLC12A8, GOLGA2,
TRAPPC8, MYH13, PTPRH, CRTAC1, AASS, TMTC2, PCDHA3, PCDH8, NEMP1, CPS1, WDTC1, SLC7A13
